vitamin D 25-hydroxylase activity
Bos taurus, Gene Ontology annotations

Catalysis of the reaction: calciol (vitamin D3) + reduced [NADPH--hemoprotein reductase] + O2 = calcidiol + oxidized [NADPH--hemoprotein reductase] + H2O + H+.

Identifier: GO:0030343
Synonyms: cholecalciferol 25-hydroxylase activity; vitamin D3 25-hydroxylase activity
Parent terms: is a steroid hydroxylase activity
Aspect: molecular function
Evidence codes: IBA biological aspect of ancestor; IEA electronic annotation

Genes annotated directly (2):
- CYP27A1 (cytochrome P450 family 27 subfamily A member 1): enables, IBA; IEA
- CYP2R1 (cytochrome P450 family 2 subfamily R member 1): enables, IEA
